GO term: positive regulation of natural killer cell mediated immune response to tumor cell
Species: Homo sapiens
Database: Gene Ontology annotations
Description: Any process that activates or increases the frequency, rate, or extent of natural killer cell mediated immune response to a tumor cell.
Identifier: GO:0002857
Synonyms: up regulation of natural killer cell mediated immune response to tumor cell; up-regulation of natural killer cell mediated immune response to tumor cell; upregulation of natural killer cell mediated immune response to tumor cell
Parent terms: is a positive regulation of natural killer cell mediated immunity; is a positive regulation of immune response to tumor cell; is a regulation of natural killer cell mediated immune response to tumor cell
Regulates: positively regulates natural killer cell mediated immune response to tumor cell
Child terms with annotated genes: positive regulation of natural killer cell mediated cytotoxicity directed against tumor cell target (6)
Aspect: biological process
Evidence codes: IEA electronic annotation

Genes annotated directly (1):
- CD160 (CD160 molecule): involved in, IEA

Further genes annotated to more specific terms (6):
- CRTAM (cytotoxic and regulatory T cell molecule)
- PVR (PVR cell adhesion molecule)
- NECTIN2 (nectin cell adhesion molecule 2)
- IL12B (interleukin 12B)
- IL12A (interleukin 12A)
- CD226 (CD226 molecule)
